GO term: hydrogen peroxide catabolic process
Species: Xenopus laevis
Database: Gene Ontology annotations
Description: The chemical reactions and pathways resulting in the breakdown of hydrogen peroxide (H2O2).
Identifier: GO:0042744
Synonyms: H2O2 catabolic process; hydrogen peroxide breakdown; hydrogen peroxide catabolism; hydrogen peroxide degradation
Parent terms: is a catabolic process; is a hydrogen peroxide metabolic process
Aspect: biological process
Evidence codes: IEA electronic annotation

Genes annotated directly: acts upstream of or within, IEA (5):
- cat.3.S (catalase, gene 3 S homeolog)
- cat.2.S (catalase, gene 2 S homeolog)
- cat.L (catalase, gene 1 L homeolog)
- cat.2.L (catalase, gene 2 L homeolog)
- cat.3.L (catalase, gene 3 L homeolog)
